Cell type: Root cell, Cochlea
Species: Mus musculus
Database: CellMarker 2.0
Papers: A cell-type-specific atlas of the inner ear transcriptional response to acoustic trauma. Cell reports 2021 (PMID 34592158)
Tissue: Cochlea
Condition: normal

Marker genes (3):
- P2rx2 (purinergic receptor P2X, ligand-gated ion channel, 2): experiment (PMID 34592158)
- Kcnj16 (potassium inwardly-rectifying channel, subfamily J, member 16): experiment (PMID 34592158)
- Cldn9 (claudin 9): experiment (PMID 34592158)
